extrinsic component of cytoplasmic side of plasma membrane
Escherichia coli K-12, Gene Ontology annotations

The component of a plasma membrane consisting of gene products and protein complexes that are loosely bound to its cytoplasmic surface, but not integrated into the hydrophobic region.

Identifier: GO:0031234
Synonyms: extrinsic to internal leaflet of plasma membrane; extrinsic to internal side of plasma membrane
Parent terms: is a extrinsic component of plasma membrane; part of cytoplasmic side of plasma membrane
Aspect: cellular component
Evidence codes: IC inferred by curator; IEA electronic annotation

Genes annotated directly (3):
- cfa (cyclopropane fatty acyl phospholipid synthase): located in, IC PMID:380648
- dld (quinone-dependent D-lactate dehydrogenase): located in, IEA
- lpxB (lipid A disaccharide synthase): located in, IC PMID:19883124
